Organism: Homo sapiens
Source: Enrichr library Elsevier Pathway Collection
Set type: genes taking part in a curated pathway
Resource: http://www.transgene.ru/disease-pathways/

Genes (17):
CALCA, CFTR, CTSG, EDN1, ELANE, ELN, FN1, ICAM1, IL1B, S100A8, S100A9, SCNN1B, SDC1, SELE, SERPINA1, TAP1, TAP2

Gene list: Proteins Involved in Bronchiectasis
